# ventral posterior parvicellular nucleus

Organism: Mus musculus (genes given as human orthologs)
Source: Harmonizome dataset Allen Brain Atlas Adult Mouse Brain Tissue Gene Expression Profiles
Set type: tissue
Association: gene-tissue associations by differential expression of gene across tissues
Measurement: gene expression by in situ hybridization

High expression (623):
OR14J1, TBC1D14, LCN8, SLC8B1, TIMM10B, GUCA2A, IQCK, ACVR2B, FGF16, SLC25A37, HDAC9, GC, DDX28, ZSCAN5B, GABBR2, TFCP2L1, KCNJ2, IL1B, IFI35, IL12A, ADGRF5, XYLT2, GDF11, NEURL2, PTK6,
CHAF1B, MAGEE2, ZNF585A, RIPPLY2, ABHD16B, PGK2, ARHGAP28, PRSS37, RHOU, AKR1E2, FRAS1, OR8D4, KLK10, TBC1D25, TEKTL1, REM1, DIO1, FBXO36, NSL1, C1orf210, HMMR, CIB3, CTLA4, HSD17B1, MEX3C,
PPARD, TH, RASSF10, ATP2A2, OGG1, LYPD8, SNAPC5, SCGB1A1, RAD50, KDELR2, MYO5A, ANAPC7, KLF6, GML, TLN2, LYPLAL1, MGST3, TECTA, SYT9, LSS, ADARB1, SYDE2, SH3D19, CRYBB3, MIF4GD,
IFT57, CCL4, TTC19, HEATR3, CFTR, TRMT10C, CCDC191, CHEK2, FN3K, SLC29A1, MARCO, HEXIM1, GDPD5, IYD, ZMYND19, PLGRKT, YWHAQ, UROS, FASTKD2, EQTN, MS4A8, UCHL1, FSCN1, LRRC8B, SIGLECL1,
PSTPIP1, SPOCK3, BOD1L1, VGLL1, TP53INP1, SECISBP2L, OR9Q1, AMOTL1, FAM111A, ALX4, NHLH2, STYXL2, SLC35E2B, ABHD12B, ZNF579, BATF, MCU, RTTN, SPON1, CENPK, CES5A, PRR18, GABRA4, PKMYT1, TENT5D,
ANKRD34C, CNKSR1, BNIP2, EML1, ZNF428, MARCHF3, TSPEAR, SASH1, B4GALT5, PLCB4, TGFB1, SYP, GSS, PARD6A, SLC39A8, CRYBG1, POLR2F, CACNA1C, SLITRK3, ZNF18, SEPTIN10, ADAMTS15, GALK2, MMP15, PLEKHA8,
CEACAM20, LRTM2, ZNF423, ARL3, ZDHHC11, HERC2, PAXX, RAB3C, PRDX4, HSPH1, ADARB2, TSGA13, SRXN1, NCK1, ARSJ, GPR153, CD69, CHD1L, FRMD4A, TMOD2, SLC40A1, LSM1, CACNA2D4, SPTLC2, ZNF605,
NTNG1, MRGPRD, FMC1, DDHD1, EFNA4, SLC7A6OS, ARL14EP, RAMP3, APBB2, IRAG1, ALPI, CLMN, DUS4L, CBLN4, CLMB, ZNF14, ZDHHC22, BMERB1, DNAAF19, TMEM150A, SLC26A9, MAFK, SCUBE2, KCNJ12, GPR4,
CORO2A, LYPD6, SPOCK1, RCC2, LIF, SCG5, APOL6, CDC25C, SLC28A1, TSPAN14, CACNA1B, FHDC1, IL9R, NHLRC2, ESYT2, LEF1, LCP2, UBR7, SPG7, VPS52, SH3KBP1, KCNJ9, RIIAD1, ZNF467, FAM174A,
MRGBP, SCEL, ZNF385B, SHC3, MTHFS, PLPP4, PLEKHG1, CLPX, CDAN1, HNF1A, AVPR1A, MMP20, ZNF595, NOPCHAP1, TTC5, GPR12, FRYL, SHISAL1, SRPK3, KRT5, SDK2, METTL1, ZCRB1, AFAP1, ADAM21,
VANGL1, RGS16, SLITRK6, NIN, TOGARAM2, NDRG4, MGAT5, PPM1N, HRH3, GJC1, CEMIP2, ARHGAP6, F2R, YBEY, TET2, CCDC136, ARHGAP29, AGFG1, COL15A1, MYLK4, SLC6A16, GABRB2, IRF8, KCNC2, PTPN4,
CCDC134, DDR2, PTPN3, CREG1, SOCS6, ACTL7A, ZFAT, RNF112, SPSB3, MEOX2, HAAO, RORA, RASL11A, BACH2, SLC26A3, PDCD1, PIGY, NAGS, AGRN, MEPE, ENTREP1, CRELD1, EXTL3, ARID5A, ORMDL1,
NOX4, TLR9, ITGB1BP1, SNAP23, PPARGC1A, BICDL1, REEP2, RRAD, OSBPL3, SHC1, FARP1, OPN3, GPAT2, AVPI1, TCF7L2, ZCCHC3, POM121L2, SUCO, GRID2IP, NLRC3, NT5DC3, MYH13, MED11, FBXL8, GGPS1,
HUS1B, L1CAM, RTP2, MRPS28, SAYSD1, FAM20C, NUDT18, CFAP251, LMNTD2, DDX41, CCL25, SDHAF3, ZNF804A, GJB3, TMEM163, DCSTAMP, ERICH6B, MYO1B, NECAB3, ERO1B, FAM185A, PARD6B, DLGAP4, RNF224, KREMEN2,
SHISA9, HMX3, LTB4R, ZNF182, PPP4R4, NSMF, NANOS3, RAB4A, CLCF1, PPP2R5D, UFL1, RIT1, SART1, RGCC, TAF1, DDAH1, MRPS7, RIMOC1, SPTAN1, TRPM6, RAP1GAP, OXSR1, UBE2E3, CACNB2, PRAP1,
SLC23A2, CNKSR3, ABRA, ITGB6, ADAP2, CACNG5, OSBPL5, LHFPL6, SUV39H2, DPEP2, MLYCD, EGR4, FANCL, IQCE, ELF2, RCAN2, GHRL, ADGRA1, POU5F2, CDON, PPP2CB, SACK1C, PRKCH, YDJC, SYTL3,
TTC13, EFL1, RTN3, FGF5, NARF, RAB37, SDR9C7, SORBS1, DNAJC6, EPHX3, UGT2A1, ALK, MB21D2, IL1RAP, GK, IGF1R, DLGAP5, FABP3, ADAMTS19, ITGA7, ZAP70, SLC13A2, PARP2, PEAK1, TNRC6B,
ASB9, FTH1, ACSL3, EVL, BBX, TRIT1, SNX29, SCAND1, TRIM17, DYNLT5, AOC3, TEX38, UPK3B, MITF, COL4A1, PTPN7, SBK3, CATSPERB, SLC10A6, SLC10A5, ZNF592, ZNF365, FAM110B, CYRIA, DUSP12,
TMPRSS11E, BMAL1, CACNA2D3, GPC2, SPSB2, NRIP3, NDC80, ZNF689, TLCD4, CCDC90B, DNAI3, CYP17A1, SPEM2, PDP1, ATG4B, TGDS, SPRR3, SUB1, ETFDH, C9orf40, PYCR2, CFAP161, LHFPL2, RHOC, CAPN10,
PRDM9, KCTD18, GYS2, HES1, EIF4G3, LIG4, CSTA, LOXL3, AKR1C4, CDYL, MAPK1IP1L, ZNF286A, MDH1B, CFAP157, ARHGAP19, ST6GALNAC1, ARSK, C11orf87, STOX2, GPC1, PPP3R2, PRKDC, ABCA3, TGM5, NEB,
BLOC1S2, CLDN14, FAM217B, ZNF394, ITGA8, EPHA1, HTT, PAQR8, KCTD21, GAL3ST2, HLF, FOXM1, PARP1, APOLD1, SMC2, PRKD1, KLHL3, PBK, C9orf152, SLF1, SMAD1, ANGPT2, CBX8, CACNG4, BIRC3,
COL4A2, CCDC158, POU2AF2, C1orf174, RGS8, HPX, FBXW10, SELENOW, PEX2, SAMD5, SELP, PDCD10, ZNF395, MDH1, RPUSD4, SERGEF, TAAR5, OPRM1, RIOX1, CDKL1, CCDC68, ANGPTL6, TBXAS1, VSIG8, SHD,
MAOB, GLCE, C8orf74, MRM3, HAUS1, SPATA33, CALHM4, TBC1D23, OR51B6, NKG7, PTPRJ, RIMS3, RAPSN, EDIL3, SUSD1, ATAD5, TOX3, TAS1R1, UMODL1, RIMS2, NDFIP1, OXR1, TMEM41A, EML3, KDM3B,
GLT1D1, PIK3C3, CHRNA4, ORC4, DYNC2I1, PCDHB3, RTN4IP1, EPS8L2, HIP1R, FES, PRPF6, GRK3, PRELID1, ADGRF1, IL7R, CRYBA2, SQSTM1, CXCL6, ZNF296, LRCOL1, RIC1, BCL7C, SULT1C2, LY6D, MS4A13,
NR1D1, RGS7, ST6GAL2, ZNF707, PTPN14, NKAPD1, ADAM11, ZC2HC1B, OBSCN, ARL8A, ADAMTS17, FGL1, BLVRB, HGH1, TRPM2, PLIN4, WRAP73, PHLPP1, SCAI, TTC14, EMSY, HGD, OVCH2

Low expression (442):
TMEM45A, SLC35D4, HSPB2, AHDC1, KDM5C, PRADC1, TTC28, XYLB, DPP3, CCL2, SWSAP1, PSMD12, APOB, SDR42E1, NDST3, MRPL24, TKTL2, CCDC171, NEU2, LAS1L, RPS20, ATP10B, SLC22A25, GRXCR1, SPEF2,
FREM1, ZMYM1, PRSS22, PDZRN3, IFNA4, GMPPB, DKKL1, RBP1, EPB41L1, SLC9A9, TM4SF4, TFAP2B, CLN8, FBXO47, TG, CCL22, LAPTM4B, KRT39, RBM47, BLOC1S3, ARMH1, SH2D4A, PELI2, RSPO2, TMEM178A,
ZFAND4, FAM217A, FAAP24, CFAP65, A4GNT, GDF9, ZNF711, FUNDC1, PGGT1B, BCL9L, SLC5A6, CYGB, RAPGEF4, SPTLC3, TMTC1, CASP8, SEC14L3, BARX1, MYO7A, TMEM135, YAE1, PARP4, GAB2, TADA1, LRRC8E,
TRPC5, BLZF1, RPS18, PADI3, BAZ1A, RPS4Y1, CFLAR, MAD2L1, ECM2, FABP6, CCDC126, C3, CALN1, FOXS1, SGPP1, LIFR, ADGRA3, SCG3, SSMEM1, MESP1, NXN, PSMB8, NUBPL, SLC4A1, RPS6KA2,
ATAD2, PPIL6, COX17, ACVR2A, TSTD1, C17orf67, STARD13, CDH26, MED20, CRACR2A, ABCC6, AMPD1, EIF2AK1, KLHL7, HES2, TTR, RGS14, LDOC1, ARHGAP20, OXA1L, TBXA2R, CCDC182, CTBP2, EPHX1, CXCR5,
TOR3A, USB1, NEURL1, ARL11, TAAR2, POP5, KLF12, CYP4A11, SLC35G1, QRFP, TLE3, INSM2, C1orf115, SLC2A12, SLC7A14, TSR3, DNASE2, PCK1, SDC4, KIAA0825, PCGF6, PPP2R1B, DLGAP2, DTNA, G6PC2,
SEPHS2, FOXF1, CADPS2, GRK1, LRRC1, LAMTOR1, FBXO16, IL2RB, CEP57L1, SCRG1, LAYN, FBXO40, LZTS2, DPM2, SF3B4, VPS13C, RGS1, RPS6, BZW2, GPHB5, COL6A1, CETN1, BCL2L10, OTOR, GMIP,
NELFE, PLA2G4F, POLA2, TTLL3, BEST2, NFXL1, ANO9, KLHL40, ME3, EIF1AX, CD300E, TMEM52B, CCDC80, PABPN1L, PKIG, ARHGAP9, HDAC1, TPST2, SRD5A2, ARHGEF26, MCOLN3, ZNF382, GTSF1L, GORASP1, B3GNT2,
NETO2, AOX1, ADAMTSL5, IFT46, TAMM41, ZFAND2B, UBE2D2, CTXN1, IRGM, AADACL4, GSTM5, IFNK, XTBD1, NKAIN3, SEMA3E, OTOP1, S100A3, CKAP2L, IL24, LAMP5, STAC2, NAGPA, ITIH2, CHST15, ROGDI,
CBX2, TNMD, POLR2E, SIPA1L1, AGFG2, MAML3, ACSM4, JMJD1C, FMO5, RASL11B, ENDOV, TMCC3, SLC5A11, CEP192, SERPINA7, ZDHHC3, GPBAR1, PALMD, MDK, POLR2B, SRGAP3, GAD1, PDIA3, PDZK1, LOC100652824,
ENPP2, ARMC3, RNF4, SFRP1, PSENEN, BTK, PRMT9, CIC, SLC34A3, HAS1, BCL2L11, H2BC7, POLD3, RYR2, IGFBP6, ST6GALNAC6, PARM1, RAB5IF, PKIB, DPT, PGD, CDH9, ELP4, NUDT22, BMPR1A,
HPCAL1, MATN2, SPACA9, NUP37, ASB10, SLC25A20, TSPAN31, DPEP1, IKZF5, MAPRE1, PCSK5, SEPTIN6, CNOT4, SLC44A5, NAPA, DNAJB12, GSE1, TRAPPC2L, ODAD4, SPHKAP, ASF1B, BAIAP2L1, QRICH1, TTPA, ERLIN2,
TAS2R7, SLC12A6, OLFM4, STRA13, GUCY2D, STX1B, CNTF, TRIM33, LCLAT1, ZC3H4, NDUFA12, TAX1BP1, NUP62, VWA3B, ATP6V0D2, ATL2, TPP1, TMED9, SOCS5, CENPN, MMP3, SH3BP5, CBLB, TOMM70, GGT6,
JMJD6, CIITA, SP6, ACP3, PRKD2, GPR87, SMARCC1, MRGPRX1, B2M, SMAD6, GTF2E2, CFAP299, EGFL6, GPX1, ARL14, NEIL3, C1QTNF3, CNR1, MELK, ELL, PDE11A, YBX2, SLC35D2, CLDN23, NETO1,
ATP13A3, KIF9, RASSF1, ARFRP1, OTUD6B, GLCCI1, TMEM267, LMNB2, RAPGEF5, MEI1, UGT2B7, DLG2, SMAD3, NMU, CAND2, RBBP4, ABCB6, SLC16A11, AIF1L, SP110, BDKRB1, F2RL3, GAB3, KCNV1, FRAT2,
TMEM35A, PPIL4, LZTFL1, ADGRF4, ULK1, PSMB6, CPLX4, FBLN5, HSD3B1, TMEM100, IQSEC3, GEN1, FGF1, PFKFB3, ZMIZ1, PFDN1, JAGN1, SNX17, TRIQK, HSPA14, NRAS, RWDD2B, RAI2, ADRA2C, TNFSF12,
KLHL27, TMT1B, KCNMB2, TMA16, XRN1, ABTB2, GMPPA, KCNK13, ACSM3, ARHGAP17, DCST1, QPCT, OTULINL, TMEM37, INSRR, DGKD, HAO1, LXN, SHBG, HCN1, KRT6B, RFTN2, PDGFB, ZNF334, ALDH16A1,
PAPOLA, MTERF2, PANX3, MTFP1, DHRS7, RADIL, IRF2BPL, NPPC, MUC6, DHTKD1, SMURF2, RSPO3, MTERF3, GP6, BCAS2, TSC1, PGM2
